Gene list: PMC2858523__F1
Species: Homo sapiens
Database: Harmonizome dataset PFOCR Pathway Figure Associations 2024
Description: Schematic diagram showing the RAS-MAPK signal transduction pathway and affected disease genes in disorders of the neurocardiofacialcutaneous syndrome family (Pathway Figure Optical Character Recognition, )
Study: PMC2858523
Link: https://pfocr.wikipathways.org/figures/PMC2858523__F1.html
Set type: pathway
Association: protein-pathway associations extracted from figures in published literature
Measurement: association by literature curation

Genes (9):
- BRAF (B-Raf proto-oncogene, serine/threonine kinase)
- CS (citrate synthase)
- GRB2 (growth factor receptor bound protein 2)
- HRAS (HRas proto-oncogene, GTPase)
- KRAS (KRas proto-oncogene, GTPase)
- RAF1 (Raf-1 proto-oncogene, serine/threonine kinase)
- SHOC2 (SHOC2 leucine rich repeat scaffold protein)
- SOS1 (SOS Ras/Rac guanine nucleotide exchange factor 1)
- SPRED1 (sprouty related EVH1 domain containing 1)
